Organism: Rattus norvegicus
Source: Rat Genome Database disease ontology annotations
Evidence codes: ISO sequence orthology

Genes annotated directly (1):
- Adipoq (adiponectin, C1Q and collagen domain containing): ISO from CTD; ISO from ClinVar; ISO from OMIM

Disease: Hypoadiponectinemia
Identifier: DOID:9006191
Synonyms: Adiponectin deficiency; ADIPOQ-RELATED CONDITION; ADPOD
Parent terms: is a inherited metabolic disorder
